# nonsyndromic cleft lip with or without cleft palate

Organism: Homo sapiens
Source: Harmonizome dataset GAD Gene-Disease Associations
Set type: disease
Association: gene-disease associations curated from genetic association studies
Measurement: genetic association by data aggregation from genome-wide association and other genetic association studies

disease cluster belonging to disease group developmental (Genetic Association Database)

Genes (10):
SHTN1, GSDMC, VAX1, GREM1, NOG, FMN1, THADA, PVT1, SPRY2, IRF6
